Organism: Homo sapiens
Source: ChEA3 tissue library, liver
Content: genes co-expressed with the factor in samples of this tissue

Co-expressed genes (300):
ZNF546, GAN, ERCC4, ZNF345, SUZ12P1, CH17-270A2.2, ZNF891, ATCAY, ZSCAN5A, RP11-1223D19.2, CTD-2026D20.3, RP11-451G4.2, TPTE2P2, SUGT1, YIPF4, ZNF268, ALG14, RP11-252A24.2, RP11-340E6.1, EFCAB11, CREB1, ZNF490, ZNF19, TIMM23B, CCDC192,
STXBP4, SLC38A6, VDAC1P8, OAZ3, KIF27, RP11-381O7.3, ZNF969P, AC002429.5, RSRC1, UBE2Q2P1, ZNF527, XKR4, BCDIN3D, DCP1A, ZNF100, COG8, RP11-497H16.7, ZNF267, ZNF254, KCNJ13, ZNF564, RP11-295H24.3, METTL15, ZNF778, FER1L5,
LINC01347, SMG1P6, METTL6, FBXL13, RP3-449O17.1, RP11-551L14.4, SUGT1P3, LRRC37A, NFATC3, SCRG1, PARGP1, GUSBP1, PRIM2, PIAS2, DUSP19, RGS9, RBBP4P2, ARMH4, RAD52, ZNF26, FAM74A4, HAPSTR1, PUS7L, NANOG, ZNF529,
LLNLF-187D8.1, SLC71A3P, ALG10, SEPTIN7P6, ZNF518A, LRP2BP, CASP8AP2, SVOP, HMBOX1, CCR4, UBE2Q2P2, POLR1HASP, NKAPP1, RP11-15H20.8, SENP8, CSNK1G1, ZNF333, SETMAR, MRPS31P5, C2orf92, ZNF101P2, ALG1L2, UBE2Q2P16, RP11-52B19.10, NSUN3,
RP11-58E21.1, USP3, ZNF70, SYNJ2BP-COX16, ZNF790, H1-12P, ZNF573, OSGEPL1, ZNF718, AC156455.2, GDPGP1, TCL1B, RP11-33B1.1, RBBP4P1, EMG1, ARHGAP11B, FAM110B, SEPTIN7P9, COL19A1, ZNF383, ADIPOQ, DNM1P51, WDR89, ZNRF2P2, HLA-L,
RPL7P42, DNAJB12, RPS10P16, THAP9, GTF2IP7, BMS1P2, RRN3P2, CSPG4P11, MAGI2, NMNAT1, ZNF605, BRI3BP, RP11-403F21.4, NUDT3, MED6, CCDC180, CA5B, ZC3H12B, GNRHR, ZNF286B, GJA9, RP11-100G15.12, RP11-885B4.2, RP11-244E17.1, INSL6,
HMGB1P35, CCDC200, ZC3H10, WNT3, PKD1L3, TIRAP, ADAD2, CTC-250P20.2, RP1-283E3.4, RP11-195F19.5, AC004381.8, LRTM3, RP11-211G3.2, ZNF766, LASP1NB, AC093642.5, ZNF140, CNR2, CTB-20D2.1, RP11-74M13.5, LINC00674, AC092798.2, AC009120.3, CEP152, AC092835.2,
SAMD13, RPL13, RP11-478C6.2, TNFRSF13C, RPL23AP34, H3-7, RPS2P45, CWF19L1, H4C2, CTD-2207L17.1, ZNF141, NBPF5P, RPL23AP87, ZNF260, PDPR, OR7E126P, BMS1P4, OR2C3, RNASEH2B, RP11-643G16.4, ADAM20P1, ZNF322, BMS1P1, DCLRE1C, PPP1R2,
RP11-701H24.9, PCDHB1, ZNF652, BLTP3A, GHRL, CHRNB2, RP11-206L10.8, EEF1DP2, ANKRD20A17P, HMGN2P35, ERICH6, SPATA17, RAB40AL, RP11-274B21.13, SLC30A5, RP11-574K11.31, TSGA13, GDAP2, SRP54-AS1, PDXDC2P, TMEM260, MDS2, RPL23AP53, PDZK1P1, TTN,
RP11-73B2.6, SPDYE18, ZNF154, GUSBP2, API5P2, AC007389.1, ERCC8, NT5C1B, RP11-154D6.2, H2BP2, XX-CR54.1, CEP83, CACNA1A, CEP164P1, MUC22, NOP58, SUGT1P2, ULK4P2, RP11-211N8.3, SCAMP1, TPTE2P5, PTEN, PRPF18, RBM8B, AC129778.2,
TRIM72, CSNK2A3, SCG3, RP11-353N4.5, LRRC63, KRT18P7, YTHDF3, RP11-303G3.6, DNAAF4, ZNF583, CC2D2B, SEC22B, RP11-1036E20.7, RFPL1, UBXN8, AC016582.2, ZP3RP, LGALS17A, RP11-1023L17.1, MED28P7, CD99P1, AC023908.1, TEX12, GS1-114I9.3, TMED11P,
RP11-98L12.2, TMEM231, ZNF23, RP5-1065J22.4, BP-2189O9.2, LCORL, RP3-465N24.5, DNAL1, RP11-27I1.4, RP11-111F5.5, RP11-96L14.7, RP11-343C2.9, LINC00680, FDPSP3, C10orf143, FAM184B, OR2A1, AP4B1, RP3-454G6.2, LRRC7, UHRF2P1, RPL13AP6, KRT18P31, RP11-611O2.3, RPS4XP16

Transcription factor: ZNF566 (zinc finger protein 566)
